# protein localization to early endosome (GO:1902946)

Organism: Danio rerio
Source: FishEnrichr library GO Biological Process GeneRIF
Set type: genes linked to the term through PubMed papers that mention both

Genes (17):
192346, akt2, appl1, cav1, cavin4b, cc2d2a, clrn1, dync1h1, kif1b, musk, pik3r4, rab11a, rab5c, rab7a, rab8a, wnt11, wnt4
